Organism: Mus musculus
Source: Gene Ontology annotations
Aspect: biological process
Evidence codes: IMP mutant phenotype

Genes annotated directly (1):
- Foxd1 (forkhead box D1): involved in, IMP PMID:15634693

GO term: dichotomous subdivision of terminal units involved in ureteric bud branching
The process in which a ureteric bud bifurcates at its end.
Identifier: GO:0060678
Synonyms: bifid subdivision of terminal units involved in ureteric bud branching
Parent terms: is a dichotomous subdivision of an epithelial terminal unit; part of branching involved in ureteric bud morphogenesis
